Gene set: SAMD9
Species: Homo sapiens
Database: Harmonizome dataset NURSA Protein-Protein Interactions
Description: sterile alpha motif domain containing 9. This gene encodes a sterile alpha motif domain-containing protein. The encoded protein localizes to the cytoplasm and may play a role in regulating cell proliferation and apoptosis. Mutations in this gene are the cause of normophosphatemic familial tumoral calcinosis. Alternate splicing results in multiple transcript variants that encode the same protein.[provided by RefSeq, Jul 2010] (NCBI Entrez Gene Database, 54809)
Link: http://www.ncbi.nlm.nih.gov/gene/54809
Set type: interacting protein
Association: protein-protein associations by co-occurrence of proteins in complexes recovered using IP-MS
Measurement: protein complex by immuno-precipitation followed by mass spectrometry

Genes (2):
- WDHD1 (WD repeat and HMG-box DNA binding protein 1)
- DLST (dihydrolipoamide S-succinyltransferase)
